# mir329

Organism: Homo sapiens
Source: Harmonizome dataset GeneRIF Biological Term Annotations
Set type: biological term
Association: gene-biological term associations from literature-supported statements describing functions of genes
Measurement: association by literature curation

Genes (8):
- E2F1 (E2F transcription factor 1)
- KDM1A (lysine demethylase 1A)
- MCAM (melanoma cell adhesion molecule)
- MIR329-1 (microRNA 329-1)
- MIR410 (microRNA 410)
- MIR487B (microRNA 487b)
- MIR494 (microRNA 494)
- MIR495 (microRNA 495)
